GO term: peptide antigen assembly with MHC class II protein complex
Species: Gallus gallus
Database: Gene Ontology annotations
Description: The binding of a peptide to the antigen binding groove of an MHC class II protein complex.
Identifier: GO:0002503
Parent terms: is a peptide antigen assembly with MHC protein complex; part of MHC class II protein complex assembly; part of antigen processing and presentation of peptide antigen via MHC class II
Aspect: biological process
Evidence codes: IBA biological aspect of ancestor

Genes annotated directly: involved in, IBA (11):
A0A8V0X9R3, B2M, BLB1, BLB2, DMA, DMB1, DMB2, MHCY2B1, MHCY2B2, MHCY2B7, P23068
